Gene list: Retinoschisis
Species: Homo sapiens
Database: Harmonizome dataset DISEASES Text-mining Gene-Disease Association Evidence Scores 2025
Set type: disease
Association: gene-disease associations from automated text-mining of biomedical literature
Measurement: association by text-mining

Genes (255):
RS1, RPE65, RPGR, NR2E3, ABCA4, CNGB3, CNGA3, BEST1, NYX, CRX, USH2A, CEP290, CACNA1F, PRPH2, GUCY2D, CHM, RHO, GRK1, RDH12, KCNV2, AIPL1, PDE6B, MERTK, RLBP1, PDE6C,
GNAT2, EYS, MYO7A, PRPF31, TULP1, MFRP, ATP1B2, CABP4, NRL, GRM6, CDS1, RPGRIP1, CYP4V2, RDH5, NXNL1, CA14, RBP3, PDE6A, PDE6H, CNGB1, TRPM1, VSX2, IMPG1, OPN1LW, IQCB1,
RGS9BP, CA5B, OPN1MW, CA8, LRIT3, CA13, PCARE, RP1L1, ELOVL4, CRB2, LRAT, CA5A, CERKL, CA7, GPR143, PRSS56, SARM1, RAX2, PRDX6, ROM1, RCVRN, CA6, NMNAT1, SAG, ARR3,
CA3, DMD, KCNJ13, GPR179, TSPAN12, VSX1, ATOH7, FAM161A, OTX2, PAX6, USH1G, CA12, GNAT1, STT3A, GRK7, IMPG2, NDP, CA1, DNAH8, CDH23, FZD4, ATP1A3, CNTF, CDHR1, SPATA7,
BBS1, LCA5, CLRN1, CLN3, CACNA2D4, IMPDH1, TTC8, PRPF8, OPN4, REEP6, TTLL5, USH1C, RSPH6A, CA4, WHRN, RGR, RD3, ARMS2, GUCA1A, EFEMP1, STUM, FSCN2, ZNF408, GUCA1B, PCDH15,
PPEF1, TIMP3, ADGRV1, RAX, CNGA1, ZFX, COL4A5, NPHP4, CRB1, FIZ1, EGFLAM, COL18A1, BHLHE23, TOPORS, RIMS1, PRPF3, SLC4A5, BBS10, PAX2, RDH14, TMEM98, SIPA1L3, UBE2U, KCNB1, OPTC,
VCAN, CDKL5, GFAP, KLHL23, RGS11, RP9, PROM1, PPT1, CA9, TYR, SHROOM4, ZNF787, CPAMD8, GNB5, OPN1SW, RGS7, VPS13B, CFI, PRDM13, COL2A1, COL4A4, GABRR2, DTHD1, KCNJ10, CFH,
SMAD9, TTLL10, EMC4, SLC4A7, ACTB, TRAFD1, MYOC, CORO2B, LRP5, OAT, AVL9, ATP1B1, CTBP2, BMP8A, PDE6G, CRYAA, CACNA1D, GLUL, GUCY2F, RAB28, CRYBB1, GPRASP2, SLC4A4, PLG, SLC24A1,
BFSP2, AGTPBP1, BBS4, GDNF, MKS1, SNRNP200, DLG4, PRKCA, ETF1, OFD1, SERPINF1, CHML, CAPN5, DCT, ATF6, SSNA1, SLC45A2, PLIN2, AHI1, COL20A1, F9, ABHD12, ISL1, CALB1, PHKA2,
COL9A3, FGF2, PEX26, PHACTR4, PRPF6, PEX6, GPNMB, IFT140, BMP8B, FBN1, CNNM4, RGS20, SLC24A5, FRMD7, PPP1R12C, GDF6, CDK5R2, C12orf56, SLC38A8, ALOX5AP, SCAMP5, LHX2, RGS21, NEFL, PAH,
DDC, NXNL2, SYNE4, OCA2, UNC119
